# OGFRL1

Organism: Homo sapiens
Source: miEAA, miRTarBase mature

microRNAs (37):
hsa-miR-1282, hsa-miR-1827, hsa-miR-192-5p, hsa-miR-196a-5p, hsa-miR-215-5p, hsa-miR-3165, hsa-miR-363-5p, hsa-miR-3664-3p, hsa-miR-3672, hsa-miR-3929, hsa-miR-4433a-3p, hsa-miR-4478, hsa-miR-4649-3p, hsa-miR-4695-5p, hsa-miR-4722-5p, hsa-miR-4755-3p, hsa-miR-4768-3p, hsa-miR-4786-5p, hsa-miR-485-5p, hsa-miR-510-5p, hsa-miR-512-5p, hsa-miR-5690, hsa-miR-5707, hsa-miR-627-5p, hsa-miR-665,
hsa-miR-6745, hsa-miR-6808-5p, hsa-miR-6864-3p, hsa-miR-6884-5p, hsa-miR-6893-5p, hsa-miR-7160-5p, hsa-miR-769-5p, hsa-miR-7977, hsa-miR-8081, hsa-miR-891a-3p, hsa-miR-937-5p, hsa-miR-940
